Organism: Homo sapiens
Source: miEAA, miRPathDB GO Biological process mature

microRNAs (2):
- hsa-miR-125a-5p
- hsa-miR-223-3p

microRNA set: energy homeostasis
